GO term: cell killing
Species: Homo sapiens
Database: Gene Ontology annotations
Description: Any process in an organism that results in the killing of its own cells or those of another organism, including in some cases the death of the other organism. Killing here refers to the induction of death in one cell by another cell, not cell-autonomous death due to internal or other environmental conditions.
Identifier: GO:0001906
Parent terms: is a cellular process
Child terms with annotated genes: leukocyte mediated cytotoxicity (63); killing of cells of another organism (93); complement-dependent cytotoxicity (2)
Aspect: biological process
Evidence codes: IDA direct assay

Genes annotated directly (1):
- C9 (complement C9): involved in, IDA PMID:26841934; IDA PMID:30111885

Further genes annotated to more specific terms (147):
- CCL18 (C-C motif chemokine ligand 18)
- MUC7 (mucin 7, secreted)
- LCE3C (late cornified envelope 3C)
- GBP1 (guanylate binding protein 1)
- CXCL13 (C-X-C motif chemokine ligand 13)
- PIK3R1 (phosphoinositide-3-kinase regulatory subunit 1)
- LCE3B (late cornified envelope 3B)
- FCGR1A (Fc gamma receptor Ia)
- CCL1 (C-C motif chemokine ligand 1)
- LGALS3 (galectin 3)
- HAMP (hepcidin antimicrobial peptide)
- KRT6A (keratin 6A)
- C8G (complement C8 gamma chain)
- MPO (myeloperoxidase)
- CST11 (cystatin 11)
- IGHG1 (immunoglobulin heavy constant gamma 1 (G1m marker))
- PF4 (platelet factor 4)
- NTS (neurotensin)
- PGLYRP3 (peptidoglycan recognition protein 3)
- VAMP7 (vesicle associated membrane protein 7)
- NECTIN2 (nectin cell adhesion molecule 2)
- KLRF2 (killer cell lectin like receptor F2)
- FCGR3B (Fc gamma receptor IIIb)
- DEFA5 (defensin alpha 5)
- PPBP (pro-platelet basic protein)
- C5 (complement C5)
- GSDMB (gasdermin B)
- DEFB115 (defensin beta 115)
- PVR (PVR cell adhesion molecule)
- HLA-A (major histocompatibility complex, class I, A)
- CXCL8 (C-X-C motif chemokine ligand 8)
- CXCL1 (C-X-C motif chemokine ligand 1)
- STXBP2 (syntaxin binding protein 2)
- CEBPG (CCAAT enhancer binding protein gamma)
- PGLYRP4 (peptidoglycan recognition protein 4)
- FCGR2C (Fc gamma receptor IIc (gene/pseudogene))
- CCL25 (C-C motif chemokine ligand 25)
- CD2 (CD2 molecule)
- HCST (hematopoietic cell signal transducer)
- CD226 (CD226 molecule)
- MICA (MHC class I polypeptide-related sequence A)
- RAB27A (RAB27A, member RAS oncogene family)
- DEFB121 (defensin beta 121)
- GZMB (granzyme B)
- NPPB (natriuretic peptide B)
- CCL13 (C-C motif chemokine ligand 13)
- FCGR2B (Fc gamma receptor IIb)
- KIF5B (kinesin family member 5B)
- CXCL9 (C-X-C motif chemokine ligand 9)
- ULBP3 (UL16 binding protein 3)
- IGHE (immunoglobulin heavy constant epsilon)
- KNG1 (kininogen 1)
- LYZ (lysozyme)
- VAV1 (vav guanine nucleotide exchange factor 1)
- CTSH (cathepsin H)
- GRB2 (growth factor receptor bound protein 2)
- F2 (coagulation factor II, thrombin)
- RPS19 (ribosomal protein S19)
- TRB (T cell receptor beta locus)
- SNAP23 (synaptosome associated protein 23)
- PLEKHM2 (pleckstrin homology and RUN domain containing M2)
- ULBP2 (UL16 binding protein 2)
- DEFB135 (defensin beta 135)
- C8B (complement C8 beta chain)
- HMGN2 (high mobility group nucleosomal binding domain 2)
- CLEC2A (C-type lectin domain family 2 member A)
- TUBB4B (tubulin beta 4B class IVb)
- ARL8B (ARF like GTPase 8B)
- SEMG1 (semenogelin 1)
- RNASE7 (ribonuclease A family member 7)
- LYST (lysosomal trafficking regulator)
- STX11 (syntaxin 11)
- FCGR3A (Fc gamma receptor IIIa)
- GBP3 (guanylate binding protein 3)
- CCL28 (C-C motif chemokine ligand 28)
- CCL27 (C-C motif chemokine ligand 27)
- HTN3 (histatin 3)
- CTSG (cathepsin G)
- CXCL3 (C-X-C motif chemokine ligand 3)
- GBP7 (guanylate binding protein 7)
- DEFB128 (defensin beta 128)
- RPL30 (ribosomal protein L30)
- RAET1E (retinoic acid early transcript 1E)
- TUBB (tubulin beta class I)
- C8A (complement C8 alpha chain)
- GBP5 (guanylate binding protein 5)
- STATH (statherin)
- DEFA4 (defensin alpha 4)
- FCGR1BP (Fc gamma receptor Ib, pseudogene)
- RAET1G (retinoic acid early transcript 1G)
- PCYOX1L (prenylcysteine oxidase 1 like)
- KLRK1 (killer cell lectin like receptor K1)
- CCL19 (C-C motif chemokine ligand 19)
- ELANE (elastase, neutrophil expressed)
- LTF (lactotransferrin)
- DEFA3 (defensin alpha 3)
- CCL20 (C-C motif chemokine ligand 20)
- CCL11 (C-C motif chemokine ligand 11)
- DEFB118 (defensin beta 118)
- PGLYRP1 (peptidoglycan recognition protein 1)
- CORO1A (coronin 1A)
- CXCL2 (C-X-C motif chemokine ligand 2)
- C6 (complement C6)
- NKG7 (natural killer cell granule protein 7)
- GNLY (granulysin)
- NFKBIZ (NFKB inhibitor zeta)
- CCL17 (C-C motif chemokine ligand 17)
- RAET1L (retinoic acid early transcript 1L)
- VAMP8 (vesicle associated membrane protein 8)
- CXCL11 (C-X-C motif chemokine ligand 11)
- CCL21 (C-C motif chemokine ligand 21)
- DEFB132 (defensin beta 132)
- KIR3DL1 (killer cell immunoglobulin like receptor, three Ig domains and long cytoplasmic tail 1)
- TRA (T cell receptor alpha locus)
- TREM1 (triggering receptor expressed on myeloid cells 1)
- GBP2 (guanylate binding protein 2)
- DEFA1 (defensin alpha 1)
- H2BC12 (H2B clustered histone 12)
- LCE3A (late cornified envelope 3A)
- H2BC11 (H2B clustered histone 11)
- TAC1 (tachykinin precursor 1)
- CXCL10 (C-X-C motif chemokine ligand 10)
- HTN1 (histatin 1)
- TOR2A (torsin family 2 member A)
- CCL22 (C-C motif chemokine ligand 22)
- SLAMF7 (SLAM family member 7)
- PIK3CB (phosphatidylinositol-4,5-bisphosphate 3-kinase catalytic subunit beta)
- EMP2 (epithelial membrane protein 2)
- CXCL14 (C-X-C motif chemokine ligand 14)
- CXCL12 (C-X-C motif chemokine ligand 12)
- FCGR2A (Fc gamma receptor IIa)
- C7 (complement C7)
- DEFB125 (defensin beta 125)
- S100A12 (S100 calcium binding protein A12)
- DEFB4A (defensin beta 4A)
- PRF1 (perforin 1)
- DAO (D-amino acid oxidase)
- ARG1 (arginase 1)
- CCL8 (C-C motif chemokine ligand 8)
- ULBP1 (UL16 binding protein 1)
- DEFB103A (defensin beta 103A)
- XCL1 (X-C motif chemokine ligand 1)
- DEFB123 (defensin beta 123)
- DCD (dermcidin)
- CTSC (cathepsin C)
- AZU1 (azurocidin 1)
- DEFA6 (defensin alpha 6)
